# Myofibroblasts, Heart

Organism: Mus musculus
Source: singleCellBase
Tissue: Heart

Markers, PMID 30283141 (2):
- Myh11 (myosin, heavy polypeptide 11, smooth muscle)
- Tcf21 (transcription factor 21)

Markers, PMID 31359001 (1):
Acta2

Markers, PMID 32130914 (4):
Acta2, Cthrc1, Myofb, Postn

Papers: Single-cell transcriptomics of 20 Mouse organs creates a Tabula Muris | Atheroprotective roles of smooth muscle cell phenotypic modulation and the TCF21 disease gene as revealed by single-cell analysis | Dynamic Interstitial Cell Responseduring Myocardial Infarction PredictsResilience to Rupture in Genetically Diverse Mouse
